hypervalinemia and hyperleucine-isoleucinemia
Homo sapiens, GenCC gene-disease validity submissions

Identifier: MONDO:0100058

Genes (1):
- BCAT2 (branched chain amino acid transaminase 2): limited (autosomal recessive, Ambry Genetics); moderate (autosomal recessive, Ambry Genetics); definitive (autosomal recessive, ClinGen) PMID:5943594 PMID:9165094; strong (autosomal recessive, Labcorp Genetics (formerly Invitae)) PMID:25653144 PMID:30626930; 1 more
